# Solute carrier family 20 (SLC20)

Organism: Homo sapiens
Source: HGNC gene groups

References: PMID:23506879.

Members (2):
- SLC20A2 (solute carrier family 20 member 2)
- SLC20A1 (solute carrier family 20 member 1)

Identifier: HGNC group 2172
Parent terms: subgroup of Solute carrier families (SLC)
